Organism: Homo sapiens
Source: Harmonizome dataset Sanger Dependency Map Cancer Cell Line Proteomics
Set type: cell line
Association: gene-cell line associations by differential expression of genes across cell lines
Measurement: protein expression by mass spectrometry

Higher abundance (97):
LETM1, SH2D3C, TTC4, YRDC, LMNB2, TBCD, UBN2, PROM2, KRT16, MTFR1, BAK1, XPO7, ITGA6, BCL2L13, SLC27A4, LEMD2, DSC2, DHX8, SLC6A16, RMDN3, KRT17, MORC2, TACSTD2, TAP1, CRKL,
SLC29A1, AIFM2, RAB6A, AFG2A, ENDOD1, ATP1A1, F3, DSP, STAG2, HOMER3, ANKHD1, PML, CSE1L, HLA-E, MYO1B, FANCI, TAPBP, TPBG, AMOTL1, MMS19, CD47, JUP, TK1, MSH6, SYNPO,
DSG3, RTTN, SYTL1, GOLGA2, NEO1, ASB7, SLC7A5, KRT6B, MOGS, MTDH, RNF40, PIK3IP1, JAM3, SAA1, SLC1A4, HMOX2, SLC3A2, SRSF2, KRT5, ERLEC1, B2M, KRT14, ALG2, EXOC1, SIDT1,
HSPA5, HLA-G, FKBP2, TRIM29, APOC3, ATP4A, SLC29A2, SUN2, TAP2, GTF2E1, NELFE, SERPINE1, LRWD1, ECSIT, USP9X, RPL36AP9, DDAH1, SOD2, CDH3, PKP1, HYOU1, ERP44

Lower abundance (97):
AHCY, AHSA1, AP1S1, ATP6V1C1, BUB3, CACYBP, CHD4, COA7, COMMD2, COPS3, COPS6, COTL1, COX19, CPSF6, CWC27, DDX42, DDX46, DHX16, DNAJC13, DNAJC9, EDF1, EIF2S2, EIF4A1, EIF4B, ELAC2,
EMG1, ETF1, EXOSC10, FARSB, FKBP3, FOXK1, FUBP1, GLRX3, GRHL2, HDGF, HMGB1, HMGB3, IMPDH2, IPO4, LLPH, LOC105374685, MAX, MCM6, MIR6812, MRI1, MTA2, NMT1, NTMT1, NUCKS1, NUDT21,
OGT, PARN, PCNA, PGAM1, PGK1, PNO1, PRDX6, PSMA1, PSMA2, PSMA3, PSMA4, PSMB1, PSMB2, PSMB6, PSMB7, PSMC1, PSMD6, PTGES3, PUF60, PWWP2A, RBBP7, RNA5SP229, RPL13, RPL19, RPL32,
RPL9, RPS10, RPS11, RPS13, RPS15A, RPS16, RPS4X, RPS8, RTCB, RXRB, SART3, STIP1, STK26, TOP2B, UBXN1, UMPS, UPF1, USP5, WRNIP1, ZC3H15, ZFC3H1, ZNF207

Set: BB30-HNC
Link: https://cellmodelpassports.sanger.ac.uk/passports/SIDM00172
